FBXO17 (Homo sapiens): relations recorded in curated interaction databases

FBXO17 interacts with ADAMTSL4 (IntAct/BioGRID) [PMID 32296183]; ADRB2 (IntAct/BioGRID) [PMID 28298427]; ANKRD39 (BioGRID) [PMID 33961781]; BLK (BioGRID) [PMID 33961781]; C11orf52 (BioGRID) [PMID 34079125]; CBY2 (IntAct/BioGRID) [PMID 32296183]; CDCA8 (IntAct/BioGRID) [PMID 32296183]; CLPP (IntAct/BioGRID) [PMID 26186194, 28514442]; COPS2 (IntAct/BioGRID) [PMID 26186194, 28514442, 33961781]; COPS3 (BioGRID) [PMID 19295130, 33961781]; COPS4 (IntAct/BioGRID) [PMID 19295130, 26186194, 28514442, 33961781]; COPS5 (IntAct/BioGRID) [PMID 19615732, 21145461, 26186194, 28514442, 33961781]; COPS6 (IntAct/BioGRID) [PMID 19615732, 21145461, 26186194, 28514442, 33961781]; COPS7A (BioGRID) [PMID 33961781]; COPS7B (IntAct/BioGRID) [PMID 26186194, 28514442, 33961781]; COPS8 (BioGRID) [PMID 33961781]; COPS9 (BioGRID) [PMID 33961781]; CUL1 (IntAct/BioGRID) [PMID 18203720, 21145461, 26186194, 28514442, 29103612, 33961781]; CUL5 (IntAct/BioGRID) [PMID 21145461]; DZIP3 (IntAct/BioGRID) [PMID 32296183]; EIF4H (IntAct/BioGRID) [PMID 32296183]; FBXW2 (IntAct/BioGRID) [PMID 26186194, 28514442, 33961781]; GPS1 (BioGRID) [PMID 33961781]; HSP90AA1 (BioGRID) [PMID 22939624]; HSPA8 (BioGRID) [PMID 33961781].
FBXO17 interacts with HSPD1 (IntAct/BioGRID) [PMID 26186194, 28514442, 33961781]; IRF3 (BioGRID) [PMID 27956528]; JRK (IntAct/BioGRID) [PMID 32296183]; KLHL12 (IntAct) [PMID 30190310]; KPRP (IntAct/BioGRID) [PMID 32296183]; KRT75 (IntAct/BioGRID) [PMID 32296183]; KRTAP13-2 (IntAct/BioGRID) [PMID 32296183]; LASP1 (IntAct/BioGRID) [PMID 32296183]; MIR217 (BioGRID) [PMID 35357059]; NDUFA2 (BioGRID) [PMID 26186194, 33961781]; NDUFS6 (BioGRID) [PMID 26186194, 33961781]; NMT1 (IntAct/BioGRID) [PMID 26186194, 28514442, 33961781]; NMT2 (IntAct/BioGRID) [PMID 26186194, 28514442, 33961781]; OAS2 (IntAct/BioGRID) [PMID 32296183]; OTULINL (BioGRID) [PMID 31056421]; PPP2CA (BioGRID) [PMID 27956528]; PTPN21 (IntAct/BioGRID) [PMID 32296183]; RAB11FIP2 (IntAct/BioGRID) [PMID 32296183]; RACK1 (BioGRID) [PMID 27956528]; RBX1 (BioGRID) [PMID 18203720, 33504946, 33961781]; RIGI (BioGRID) [PMID 32513696]; RUNX1 (IntAct/BioGRID) [PMID 32296183]; SARS2 (IntAct/BioGRID) [PMID 26186194, 28514442]; SAXO1 (IntAct/BioGRID) [PMID 32296183]; SAXO2 (IntAct/BioGRID) [PMID 32296183].
FBXO17 interacts with SKP1 (IntAct/BioGRID/HPRD) [PMID 10531037, 18203720, 21640084, 25416956, 26186194, 27705803 and 3 more]; TATDN1 (BioGRID) [PMID 33961781]; TMT1A (BioGRID) [PMID 34079125]; UBE2M (BioGRID) [PMID 28581483]; USP54 (IntAct/BioGRID) [PMID 32296183]; ZNF213 (IntAct/BioGRID) [PMID 32296183]; ZNF829 (IntAct/BioGRID) [PMID 32296183]; ZSCAN9 (IntAct/BioGRID) [PMID 32296183].
FBXO17 is in a complex with CUL1 (IntAct/CORUM) [PMID 14681455, 15520277, 18203720, 31646557, 34445249]; RBX1 (IntAct/CORUM) [PMID 14681455, 15520277, 18203720, 31646557, 34445249]; SKP1 (IntAct/CORUM) [PMID 14681455, 15520277, 18203720, 31646557, 34445249].